Organism: Homo sapiens
Source: Enrichr library Rare Diseases AutoRIF ARCHS4 Predictions
Set type: genes associated with a disease
Resource: https://amp.pharm.mssm.edu/geneshot/

Genes (200):
ABL1, ACTN1, ACTN4, ADAM33, ADAMTS1, ADAMTS2, ADGRA2, AFAP1, ALPK2, ANGPTL2, ANKRD52, ARHGEF17, ATP2B4, BCAR1, BDNF, BMP1, C1R, C1S, CALD1, CALU, CAV1, CAVIN1, CCDC80, CCN1, CCN2,
CCND1, CD151, CD248, CDC42BPB, CDC42EP1, CDH11, CEMIP, CHPF, CHPF2, CKAP4, CLIC4, CLMP, CNOT12, COL12A1, COL16A1, COL1A1, COL1A2, COL4A2, COL5A1, COL5A2, COL6A1, COL6A2, COL6A3, COPZ2, CREB3L1,
CRIM1, CRTAP, CTHRC1, CYB5R3, CYTH3, DAPK3, DDR2, DKK3, EFEMP2, EHD2, EMILIN1, EPAS1, EVC, EXT1, FBLN1, FBLN2, FBLN5, FBN1, FERMT2, FKBP10, FKBP9, FN1, FRMD6, FSTL1, GAS6,
GNG12, GPC1, GPX8, GREM1, HDLBP, HEG1, IGFBP4, IGFBP6, ITGA11, ITGB1, ITGB5, ITGBL1, JCAD, KANK2, KDELR2, KDELR3, KIF13A, KIF1C, KIRREL1, LAMA2, LAMA4, LAMB1, LAMB2, LAMC1, LGALS1,
LMNA, LMO7, LOX, LOXL1, LOXL2, LRP1, LTBP1, LTBP2, LZTS2, MAP4, MARVELD1, MFGE8, MMP14, MMP2, MRC2, MRGPRF, MXRA5, MXRA7, MXRA8, MYL9, MYLK, MYO1C, MYOF, NDST1, NEK7,
NFE2L1, NIBAN2, NID1, NID2, NOMO1, NT5E, NTN4, OSMR, P3H3, P4HB, PALM2AKAP2, PAMR1, PARVA, PCDHGB5, PCOLCE, PDGFRB, PDLIM7, PLOD1, PODN, POFUT2, PRRX1, PRRX2, PTK7, PTPRK, PXDC1,
PXDN, RAB11FIP5, RCN3, RECK, RHBDF1, RRAS, RRBP1, SCARF2, SDF4, SEC61A1, SERPINH1, SH3BP4, SH3PXD2A, SHC1, SLC12A4, SLC38A2, SLC39A13, SLC39A7, SLIT3, SMTN, SNX33, SPARC, SRPX, SSC5D, STC2,
SURF4, SYDE1, TAGLN, TBX3, TEAD1, TEAD3, TGFB1I1, THBS1, THBS2, TIMP2, TNFRSF11B, TNFRSF12A, TPM2, TPM4, TRAM2, TRIO, TSPAN9, TUBB6, TWIST2, USP53, VASN, VEGFC, WNT5B, YAP1, ZC3H7B

Gene set: Char syndrome
